Organism: Homo sapiens
Source: miEAA, NPInter mature

microRNAs (49):
- hsa-miR-200b-3p
- hsa-miR-3681-3p
- hsa-miR-144-3p
- hsa-miR-26b-3p
- hsa-miR-30d-3p
- hsa-miR-218-1-3p
- hsa-miR-4295
- hsa-miR-429
- hsa-miR-216a-3p
- hsa-miR-26a-2-3p
- hsa-miR-130b-3p
- hsa-miR-128-3p
- hsa-miR-30a-3p
- hsa-miR-30c-1-3p
- hsa-miR-1297
- hsa-miR-194-5p
- hsa-miR-130a-3p
- hsa-miR-301b-3p
- hsa-miR-6866-3p
- hsa-miR-199a-3p
- hsa-miR-101-3p
- hsa-miR-20b-3p
- hsa-miR-224-3p
- hsa-miR-199b-3p
- hsa-miR-519d-3p
- hsa-miR-520f-3p
- hsa-miR-21-3p
- hsa-miR-188-3p
- hsa-miR-4465
- hsa-miR-301a-3p
- hsa-miR-30e-3p
- hsa-miR-526b-3p
- hsa-miR-17-3p
- hsa-miR-370-3p
- hsa-miR-106b-3p
- hsa-miR-106a-3p
- hsa-miR-590-3p
- hsa-miR-3666
- hsa-miR-30b-3p
- hsa-miR-140-3p
- hsa-miR-454-3p
- hsa-miR-100-5p
- hsa-miR-20a-3p
- hsa-miR-377-3p
- hsa-miR-19b-1-5p
- hsa-miR-670-3p
- hsa-miR-19a-3p
- hsa-miR-200c-3p
- hsa-miR-93-3p

microRNA set: UBN2
